Gene set: signal sequence binding (GO:0005048)
Species: Saccharomyces cerevisiae
Database: YeastEnrichr library GO Molecular Function 2018
Set type: genes annotated to a Gene Ontology molecular function

Genes (31):
ERD2, ETP1, GPN3, KAP104, KAP120, KAP122, KAP123, KAP95, MRL1, MTR10, NSR1, NUP1, NUP100, NUP116, NUP145, PEP1, PSE1, SEC24, SEC61, SFB2, SFB3, SRP1, SRP54, SSH1, TIM22,
TIM23, TIM50, TOM20, TOM70, VTH1, VTH2
